# Ectopic pregnancy

Organism: Homo sapiens
Source: Enrichr library Rare Diseases AutoRIF Gene Lists
Set type: genes associated with a disease
Resource: https://amp.pharm.mssm.edu/geneshot/

Genes (124):
- ADAM12 (ADAM metallopeptidase domain 12)
- ADM (adrenomedullin)
- AFP (alpha fetoprotein)
- AGA (aspartylglucosaminidase)
- AMH (anti-Mullerian hormone)
- ANG (angiogenin)
- ASL (argininosuccinate lyase)
- BAD (BCL2 associated agonist of cell death)
- BAX (BCL2 associated X, apoptosis regulator)
- BCR (BCR activator of RhoGEF and GTPase)
- BDNF (brain derived neurotrophic factor)
- BMP2 (bone morphogenetic protein 2)
- BMP4 (bone morphogenetic protein 4)
- C2 (complement C2)
- C3 (complement C3)
- CA1 (carbonic anhydrase 1)
- CAD (carbamoyl-phosphate synthetase 2, aspartate transcarbamylase, and dihydroorotase)
- CAPS (calcyphosine)
- CCL5 (C-C motif chemokine ligand 5)
- CD14 (CD14 molecule)
- CD34 (CD34 molecule)
- CD4 (CD4 molecule)
- CD68 (CD68 molecule)
- CD69 (CD69 molecule)
- CDKN1B (cyclin dependent kinase inhibitor 1B)
- CDX2 (caudal type homeobox 2)
- CFP (complement factor properdin)
- CHIA (chitinase acidic)
- CHM (CHM Rab escort protein)
- COIL (coilin)
- CRH (corticotropin releasing hormone)
- CRP (C-reactive protein)
- CTNNB1 (catenin beta 1)
- CYP19A1 (cytochrome P450 family 19 subfamily A member 1)
- DAO (D-amino acid oxidase)
- DKK1 (dickkopf Wnt signaling pathway inhibitor 1)
- EGF (epidermal growth factor)
- EGFR (epidermal growth factor receptor)
- EOMES (eomesodermin)
- ERBB2 (erb-b2 receptor tyrosine kinase 2)
- F2 (coagulation factor II, thrombin)
- FAS (Fas cell surface death receptor)
- FES (FES proto-oncogene, tyrosine kinase)
- FGF4 (fibroblast growth factor 4)
- FGF8 (fibroblast growth factor 8)
- FOXP3 (forkhead box P3)
- GAN (gigaxonin)
- GATA3 (GATA binding protein 3)
- GFAP (glial fibrillary acidic protein)
- GLI1 (GLI family zinc finger 1)
- GLI3 (GLI family zinc finger 3)
- HIF1A (hypoxia inducible factor 1 subunit alpha)
- HLA-G (major histocompatibility complex, class I, G)
- HP (haptoglobin)
- IGFBP1 (insulin like growth factor binding protein 1)
- IGHD (immunoglobulin heavy constant delta)
- IHH (Indian hedgehog signaling molecule)
- IL10 (interleukin 10)
- IL15 (interleukin 15)
- IL6 (interleukin 6)
- IVD (isovaleryl-CoA dehydrogenase)
- KIT (KIT proto-oncogene, receptor tyrosine kinase)
- KY (kyphoscoliosis peptidase)
- LBR (lamin B receptor)
- LIF (LIF interleukin 6 family cytokine)
- MAK (male germ cell associated kinase)
- MAL (mal, T cell differentiation protein (MAL blood group))
- MARS1 (methionyl-tRNA synthetase 1)
- MKI67 (marker of proliferation Ki-67)
- MSC (musculin)
- MSN (moesin)
- MTHFR (methylenetetrahydrofolate reductase)
- MUC1 (mucin 1, cell surface associated)
- NANOG (Nanog homeobox)
- NODAL (nodal growth differentiation factor)
- NOS2 (nitric oxide synthase 2)
- NOTCH1 (notch receptor 1)
- NPS (neuropeptide S)
- OSCAR (osteoclast associated Ig-like receptor)
- PAEP (progestagen associated endometrial protein)
- PAX6 (paired box 6)
- PGC (progastricsin)
- PGD (phosphogluconate dehydrogenase)
- PGF (placental growth factor)
- PI3 (peptidase inhibitor 3)
- PIGF (phosphatidylinositol glycan anchor biosynthesis class F)
- PIP (prolactin induced protein)
- POLE (DNA polymerase epsilon, catalytic subunit)
- POMC (proopiomelanocortin)
- POR (cytochrome p450 oxidoreductase)
- POU5F1 (POU class 5 homeobox 1)
- PRL (prolactin)
- PROK1 (prokineticin 1)
- PROKR1 (prokineticin receptor 1)
- PTGS2 (prostaglandin-endoperoxide synthase 2)
- PTH (parathyroid hormone)
- RAN (RAN, member RAS oncogene family)
- REN (renin)
- RETN (resistin)
- RHD (Rh blood group D antigen)
- RHO (rhodopsin)
- ROBO1 (roundabout guidance receptor 1)
- ROBO2 (roundabout guidance receptor 2)
- SACS (sacsin molecular chaperone)
- SCD (stearoyl-CoA desaturase)
- SHH (sonic hedgehog signaling molecule)
- SLIT2 (slit guidance ligand 2)
- SOX2 (SRY-box transcription factor 2)
- SP1 (Sp1 transcription factor)
- SRC (SRC proto-oncogene, non-receptor tyrosine kinase)
- SRI (sorcin)
- SRY (sex determining region Y)
- STAT3 (signal transducer and activator of transcription 3)
- TCF3 (transcription factor 3)
- TG (thyroglobulin)
- TLE5 (TLE family member 5, transcriptional modulator)
- TLR2 (toll like receptor 2)
- TLR4 (toll like receptor 4)
- TNF (tumor necrosis factor)
- TTPA (alpha tocopherol transfer protein)
- VEGFA (vascular endothelial growth factor A)
- VIP (vasoactive intestinal peptide)
- WNT3A (Wnt family member 3A)
- WNT5A (Wnt family member 5A)
